Organism: Homo sapiens
Source: DisGeNET, all sources
Class: Disease or Syndrome

Score 0.3 or more (1):
- CTSK (cathepsin K)

Score below 0.1, mostly text-mined (6):
GH1, IL6R, IGF1, MCL1, NT5E, PTH

Disease: Pycnodysostosis
UMLS: C0238402
